TG(18:3(6Z,9Z,12Z)/18:1(9Z)/18:3(9Z,12Z,15Z))
Homo sapiens, Harmonizome dataset HMDB Metabolites of Enzymes

Link: http://www.hmdb.ca/metabolites/HMDB52992
Set type: metabolite
Association: protein-metabolite associations by manual literature curation
Measurement: association by literature curation

Genes (34):
APOA1, APOA4, APOA5, APOB, APOC3, APOE, CD36, CEL, CES1, CETP, CPT1A, CPT1B, CPT2, DGAT1, DGAT2, LIPA, LIPC, LIPE, LIPF, LIPG, LPL, MGLL, MOGAT1, MOGAT2, MOGAT3,
MTTP, P4HB, PLB1, PNLIP, PNLIPRP1, PNLIPRP2, PNPLA3, PNPLA4, SLC27A1
